Organism: Mus musculus
Source: Enrichr library Allen Brain Atlas
Set type: genes expressed above or below the brain average in a brain structure
Resource: http://www.brain-map.org/

Up-regulated or higher (301):
Vps13a, Wdr26, Gadd45b, Jsrp1, Scube1, Tmem215, Raph1, Vipr1, Mmp17, Myl4, Hmgcr, Insm2, Ndfip2, Nr4a1, Abcd2, Cbx6, Stx1a, Gatad2b, Qtman, Tspan5, Padi3, Flrt1, Nol4, Atoh8, Pdzrn3,
Cdh12, Camk1g, Ephb6, Fhod3, Cadm2, Hcfc2, Cebpe, Cry2, Gnl2, Chrm3, Cckbr, Lrrc4c, Pamr1, Tbr1, Satb2, Tnfrsf11a, Susd5, Zbtb45, Pir, Gfra2, C17ORF59, Sgtb, Acap1, Hgf, Igsf9b,
Rragd, Pclo, Abhd14a, Efhd2, Pak5, Dyrk2, Lingo1, Cntn3, Plxnd1, Ppm1k, Opcml, Mmadhc, Itgav, Dkkl1, Nt5c, KIAA1715, Adamts9, Tbc1d30, St6gal2, Sec61a1, Chmp7, Slc30a4, Chac1, Gipc1, Glt8d2,
Pak1, Pcdha6, Slc60a1, Aqp2, Zdhhc8, Sidt1, Rorb, Utp25, Nfix, Hspbp1, Gpr26, Kcnh7, Coch, Thrb, Soat2, Npnt, Vps8, Tmem14a, Hoxc12, Tmem63c, Mmgt1, Ltk, Dact2, CLEC18B, Septin8,
Hivep3, Ttll11, KIAA1549L, Acvr1b, Mrpl48, Sulf2, Vapa, Zmynd15, Tmem198, Cacng3, Rpap3, Kat14, Adrb1, Lamc2, Nlgn1, Pitpnm2, Mef2c, Chsy3, Srpx, KIAA1107, Kif21b, Dym, Map3k10, Egr3, KIAA1462,
Wnt10a, Epor, Ubtd2, Dusp6, Wdr83, Sel1l3, Abcb6, Slc9a9, Spry2, Arhgef25, Tmem132d, Fam131a, Aco1, Hpgds, A2ml1, Atg4c, Egr2, Arpp19, Tmem196, Atl1, Akirin1, Susd4, ZNF43, Klhdc1, Ap4s1,
Tnnc1, Kcnq5, Mapk4, Ppm1l, Arl16, Dctn6, Spred1, Per2, Limch1, Septin1, Egr1, Mras, Syt16, Arhgap32, Ttc7, Adra1d, Fat3, Cggbp1, Opn1sw, Cox18, Bmp1, Fam124a, Krt77, Ccn3, Nlk,
Rock2, Polr3h, Spire1, Cdh10, Prrg3, Extl1, Fubp3, Prag1, Psmg3, Stard8, Cyrib, Vopp1, Kcnb1, Trak2, Nos3, Gnl1, Ccnt1, Csmd1, Ier5, Dennd5b, Kcnb2, Pde8b, Shisa5, Myrip, Zfp281,
Gins1, Ros1, Smtnl1, Doc2a, Spats2l, Itpa, Ctnna2, Slc39a10, Fgfr1op2, Dhh, Kcnh3, Ctu1, Ppid, D130043K22Rik, Yy1, Per1, Bhlhe40, Myo18a, Zfp697, Dpp8, Il17ra, Gsc2, Egln1, Hs3st2, Irx6,
Pcdhb4, Rxrg, Vps4b, Tyrp1, Dtx4, CXORF56, C9ORF41, Cux2, Ctnnd2, Msl3, Pdk1, Gca, Cacnb4, Spag5, Kcnh5, Prex1, Stard3, Rnf146, Enc1, Cdc26, Tspan14, Sytl2, Katnal1, Mical2, Ccdc86,
Ptges2, Dcbld2, Dpp3, Rab6a, Srpk2, Pknox2, Prickle1, Nectin3, Ing2, Dr1, Kcnt2, Entpd1, Rps6ka3, Cav2, Rgs20, Arhgap25, Dusp3, Ulk3, Midn, Oip5, Chrnd, Tlnrd1, Hkdc1, Rhobtb2, Serpinc1,
Mat2b, Dpy19l1, Zbtb16, Klf10, Exoc8, Klk5, R3hdm1, Slc39a1, Grm3, Farp1, C8ORF46, Arc, Dolpp1, Gpa33, Cd72, C17ORF96, LOC100129924, Fadd, Apba2, Dkk3, Ifrd1, Prkcb, Dusp14, Snw1, Afap1l1,
Hecw2

Down-regulated or lower (300):
Abat, Abhd3, Abhd4, Ache, Acsbg1, Adi1, Aif1l, Aldh1l1, Aldoc, Amigo2, Ampd2, Amy2b, Ankrd24, Ankrd55, Anln, Ano6, Apeh, Hap1, Aqp4, Arhgap36, Arhgef10, Arhgef40, Arl10, Arrdc3, Aspa,
Atf3, Atp11a, Atp13a4, Atp1a2, Atp5pf, B3galt5, Baiap3, Bcan, Btd, C14ORF37, C16ORF62, Ca2, Cachd1, Cacna2d2, Cacng5, Calb2, Capza1, Carhsp1, Carmil3, Ccdc137, Cd74, Cd81, Cdh23, Cdkn2d, Chst2,
Ciao1, Clcn5, Cldn11, Clic6, Cmtm5, Col11a1, Col5a2, Col9a1, Copb2, Coq7, Csf1, Csrp1, Cstb, Cyp27a1, CYP2J2, Daam2, Dbi, Ddc, Dennd1b, Dennd5a, Dis3l, Dlk1, Dpysl3, Dpysl5, Ece2,
Efemp2, Ehd4, Elof1, Elovl5, Endod1, Entpd2, Entpd3, Entpd6, Evi2a, Exosc3, F2r, Fa2h, Fbxl4, Fgfr1, Fgfr3, Fnta, Frmd4b, Fzd8, G3bp1, Gabrg1, Gabrq, Gal, Galnt1, Galr1, Gatm,
Gfap, Gfra1, Gja1, Gjb1, Gjb6, Gjc3, Gkap1, Glo1, Glra1, Gltp, Glul, Gmps, Gpc3, Gpc5, Gphn, Gpr101, Gpr137, Gpr37, Gprc5b, Gpx3, Grb10, Hcn2, Ppox, Hcrtr1, Hepacam,
Hmga1, Hmgcs2, Hopx, Hs6st2, Hspb8, Htr1b, Htr2c, Id4, Idh2, Igdcc4, Il17rb, Inpp4b, Inpp5f, Irag1, Isl1, Isoc1, Itih3, Jam2, Jund, Kank4, Kcnj10, Kcnj13, Kcnk13, Kctd9, Kif5b,
Klhl24, Ldlr, Lgals8, Lhfpl3, Lhx5, Lmbr1l, Lmo1, Lrig1, Lrsam1, Ltbp3, Maged2, Magel2, Map2k6, Gckr, Ebf3, Mettl21a, Mmp15, Mobp, Mog, Mpnd, Msto1, Mag, N4bp2, Nde1, Ndrg1,
Ndufaf1, Necab2, Nrf1, Nipsnap3a, Nit2, Nol7, Nrsn2, Nts, Nxph4, Oprm1, Optn, Orc3, Osbpl9, Otp, P2ry1, Pacs2, Pbx3, Pcdha7, Pcolce2, Pcsk6, Pdgfrb, Peg10, Pglyrp2, Pgm1, Phkb,
Pla2g7, Plcd1, Plcd4, Plekhg2, Plekhg3, Plekhh1, Plp1, Pnck, Pofut2, Mbp, Prr18, Prr5l, Prrx2, Ptgds, Pmp22, Qdpr, Qki, Rasgrp3, Rbm4, Rec8, Ret, Rfk, Rhog, Rit2, Rnf13,
Rpn2, Rps24, S100a16, Samhd1, Scg2, Sdc2, Sdc4, Selenop, Sema4g, Sema6a, Sema6d, SERPINB1, Serpinh1, Shisal1, Slc10a4, Slc17a6, Slc18a2, Slc29a1, Slc2a5, Slc36a4, Slc38a1, Slc38a4, Slc45a3, Slc4a2, Slc4a4,
Slc5a3, Slc6a11, Slc6a4, Slc6a9, Slc8a3, Slc9a7, Slc9a8, Slco3a1, Snx22, Sox10, Spag1, Sparc, Stat3, Steap2, Stk32a, Tacr3, Tanc1, Tbc1d4, Tbkbp1, Tbrg4, Tekt1, Tfpi, Timp3, Tmem106c, Tmem176a,
Tmem205, Tmem63a, Tppp3, Trabd, Tspan2, Tspan4, Ttc39a, Ttyh2, Tulp4, Ublcp1, Unc5b, Usp54, Vat1, Vat1l, Vim, Wdr6, Wscd1, Yars1, Zbtb20, Zcchc12, Zdhhc20, Zfhx3, Zfp423, Zfp521, Znhit6

Gene list: Isocortex
